protein localization to chromosome, telomeric region
Candida dubliniensis CD36, Gene Ontology annotations

Any process in which a protein is transported to, or maintained at, the telomeric region of a chromosome.

Identifier: GO:0070198
Synonyms: protein localisation to chromosome, telomeric region; protein localization to telomere
Parent terms: is a protein localization to chromosome
Aspect: biological process
Evidence codes: IEA electronic annotation

Genes annotated directly (1):
- MEC1 (protein kinase): acts upstream of or within, IEA
